Disease: generalized epilepsy with febrile seizures plus, type 1
Species: Homo sapiens
Database: GenCC gene-disease validity submissions
Identifier: MONDO:0011416

Genes (1):
- SCN1B (sodium voltage-gated channel beta subunit 1): moderate (autosomal dominant, Illumina) PMID:12011299 PMID:14504340; strong (autosomal dominant, Labcorp Genetics (formerly Invitae)) PMID:9697698 PMID:11866477; definitive (autosomal dominant, G2P) PMID:9697698 PMID:12011299
